# glycerophosphocholine phosphodiesterase activity

Organism: Caenorhabditis elegans
Source: Gene Ontology annotations
Aspect: molecular function
Evidence codes: IBA biological aspect of ancestor

Catalysis of the reaction: H2O + L-1-glycero-3-phosphocholine = glycerol-3-phosphate + choline.

Genes annotated directly (2):
- gpcp-1 (Putative glycerophosphocholine phosphodiesterase GPCPD1 homolog 1): enables, IBA
- gpcp-2 (Putative glycerophosphocholine phosphodiesterase GPCPD1 homolog 2): enables, IBA

Identifier: GO:0047389
Parent terms: is a phosphoric diester hydrolase activity
